PMC7426400-Data Sheet 1.docx-5-ATF2 ATF2
Homo sapiens, Enrichr library Rummagene transcription factors

Study: PMC7426400
Set type: gene sets mined from supplementary tables of open-access papers
Resource: https://rummagene.com/

Genes (11):
- CHD4 (chromodomain helicase DNA binding protein 4)
- EGR1 (early growth response 1)
- FOS (Fos proto-oncogene, AP-1 transcription factor subunit)
- GATA2 (GATA binding protein 2)
- IRF3 (interferon regulatory factor 3)
- MYBL2 (MYB proto-oncogene like 2)
- NR2F2 (nuclear receptor subfamily 2 group F member 2)
- RFX5 (regulatory factor X5)
- SREBF1 (sterol regulatory element binding transcription factor 1)
- TAL1 (TAL bHLH transcription factor 1, erythroid differentiation factor)
- USF2 (upstream transcription factor 2, c-fos interacting)
